Organism: Homo sapiens
Source: TFLink, small-scale evidence

Targets (1):
- CDKN1A (cyclin dependent kinase inhibitor 1A): inferred by curator [TRRUST]; PMID 29087512, 23474493

Transcription factor: CBX8 (chromobox 8)
